Gene set: PMC3434117-1756-0500-5-292.pdf-5-Up-regulated Genes
Species: Homo sapiens
Database: Enrichr library Rummagene signatures
Study: PMC3434117
Set type: gene sets mined from supplementary tables of open-access papers
Resource: https://rummagene.com/

Labelled up (40):
- AKT2 (AKT serine/threonine kinase 2)
- BTN2A1 (butyrophilin subfamily 2 member A1)
- BTN2A2 (butyrophilin subfamily 2 member A2)
- BTN2A3P (butyrophilin subfamily 2 member A3, pseudogene)
- CERS4 (ceramide synthase 4)
- CKMT2 (creatine kinase, mitochondrial 2)
- CPZ (carboxypeptidase Z)
- CTAGE1 (cutaneous T cell lymphoma-associated antigen 1)
- CTAGE15 (CTAGE family member 15)
- CTAGE4 (CTAGE family member 4)
- CTAGE6 (CTAGE family member 6)
- CTAGE8 (CTAGE family member 8)
- CTAGE9 (CTAGE family member 9)
- CYRIB (CYFIP related Rac1 interactor B)
- FTH1 (ferritin heavy chain 1)
- GATAD2A (GATA zinc finger domain containing 2A)
- GDI1 (GDP dissociation inhibitor 1)
- HK1 (hexokinase 1)
- IDH1 (isocitrate dehydrogenase (NADP(+)) 1)
- IL1B (interleukin 1 beta)
- KRT16 (keratin 16)
- LHPP (phospholysine phosphohistidine inorganic pyrophosphate phosphatase)
- METTL9 (methyltransferase 9, His-X-His N1(pi)-histidine)
- MIA2 (MIA SH3 domain ER export factor 2)
- PIGT (phosphatidylinositol glycan anchor biosynthesis class T)
- PPP2R2B (protein phosphatase 2 regulatory subunit Bbeta)
- PRKRA (protein activator of interferon induced protein kinase EIF2AK2)
- RPL32 (ribosomal protein L32)
- RPLP1 (ribosomal protein lateral stalk subunit P1)
- RPS25 (ribosomal protein S25)
- RPS8 (ribosomal protein S8)
- SCARB1 (scavenger receptor class B member 1)
- SCG3 (secretogranin III)
- SLC10A3 (solute carrier family 10 member 3)
- SLC25A19 (solute carrier family 25 member 19)
- SLC25A5 (solute carrier family 25 member 5)
- SPATS2 (spermatogenesis associated serine rich 2)
- STAU1 (staufen double-stranded RNA binding protein 1)
- TCF12 (transcription factor 12)
- TMSB4X (thymosin beta 4 X-linked)
